# Human rhinovirus A62 1B

Organism: Homo sapiens
Source: Enrichr library Virus-Host PPI P-HIPSTer 2020
Set type: human proteins that interact, or are predicted to interact, with a virus or viral protein
Resource: http://phipster.org/

Genes (24):
- APP (amyloid beta precursor protein)
- BAG3 (BAG cochaperone 3)
- BRCA1 (BRCA1 DNA repair associated)
- CD46 (CD46 molecule)
- CD55 (CD55 molecule (Cromer blood group))
- CSMD1 (CUB and Sushi multiple domains 1)
- CSMD2 (CUB and Sushi multiple domains 2)
- CSMD3 (CUB and Sushi multiple domains 3)
- CSNK2A1 (casein kinase 2 alpha 1)
- ELAVL1 (ELAV like RNA binding protein 1)
- FN1 (fibronectin 1)
- GRB2 (growth factor receptor bound protein 2)
- ICAM1 (intercellular adhesion molecule 1)
- ITGA4 (integrin subunit alpha 4)
- NPM1 (nucleophosmin 1)
- SELP (selectin P)
- SRC (SRC proto-oncogene, non-receptor tyrosine kinase)
- STAT1 (signal transducer and activator of transcription 1)
- STAT3 (signal transducer and activator of transcription 3)
- SVEP1 (sushi, von Willebrand factor type A, EGF and pentraxin domain containing 1)
- YWHAE (tyrosine 3-monooxygenase/tryptophan 5-monooxygenase activation protein epsilon)
- YWHAG (tyrosine 3-monooxygenase/tryptophan 5-monooxygenase activation protein gamma)
- YWHAQ (tyrosine 3-monooxygenase/tryptophan 5-monooxygenase activation protein theta)
- YWHAZ (tyrosine 3-monooxygenase/tryptophan 5-monooxygenase activation protein zeta)
